MP:0004620 cervical vertebral fusion
Mus musculus, Enrichr library MGI Mammalian Phenotype 2017

Set type: genes associated with a phenotype

Genes (31):
Dhrs3 Myf5 Kmt2a Chuk Ift140 Hoxd1 Ndc1 Bmp4 Phc1 Rpl38 Six1 Scmh1 Mesp2 THUMPD3-AS1 Shh Fgfr2 Lmo4 Eya1 Mbtd1 Sema3a T Flnb Tshz1 Msgn1 Tbx6
Cacna1s Hs2st1 Deaf1 Phc2 Mllt3 Pds5a
